TPD52L3 (Homo sapiens): relations recorded in MSigDB transcription factor motif sets

TPD52L3 has its expression controlled by FOXO1; FOXO4; RXRA.